Organism: Rattus norvegicus
Source: Gene Ontology annotations
Aspect: biological process
Evidence codes: ISO sequence orthology

Genes annotated directly (2):
- Lgals5 (galectin 5): involved in, ISO
- RT1-CE5 (RT1 class I, locus CE5): involved in, ISO

GO term: negative regulation of natural killer cell degranulation
Any process that stops, prevents, or reduces the rate of natural killer cell degranulation.
Identifier: GO:0043322
Synonyms: down regulation of natural killer cell degranulation; down-regulation of natural killer cell degranulation; downregulation of natural killer cell degranulation; negative regulation of natural killer cell granule exocytosis; negative regulation of NK cell degranulation; negative regulation of NK cell granule exocytosis
Parent terms: is a negative regulation of leukocyte degranulation; is a regulation of natural killer cell degranulation; is a negative regulation of natural killer cell mediated cytotoxicity
Regulates: negatively regulates natural killer cell degranulation
